Organism: Homo sapiens
Source: Enrichr library BioPlex 2017
Set type: proteins that physically interact with the named protein or belong to its complex
Resource: http://bioplex.hms.harvard.edu/

Genes (12):
- GCAT (glycine C-acetyltransferase)
- FNDC11 (fibronectin type III domain containing 11)
- COMMD6 (COMM domain containing 6)
- LGALS3 (galectin 3)
- LGALS8 (galectin 8)
- LGALS12 (galectin 12)
- NYX (nyctalopin)
- DHRS9 (dehydrogenase/reductase 9)
- DND1 (DND microRNA-mediated repression inhibitor 1)
- SRPRB (SRP receptor subunit beta)
- OS9 (OS9 endoplasmic reticulum lectin)
- SLC16A11 (solute carrier family 16 member 11)

Gene list: EMB
